Organism: Drosophila melanogaster
Source: Alliance of Genome Resources disease annotations
Evidence codes: IEA electronic annotation

Associated genes (2):
- Rac2 (Rac2): implicated via orthology, IEA based on RAC1 (Hsa)
- Rac1 (Rac1): implicated, CEC (P{UAS-Rac1.Y64D}unspecified) PMID:35139179 | implicated via orthology, IEA based on RAC1 (Hsa)

Disease: autosomal dominant intellectual developmental disorder 48
An autosomal dominant intellectual developmental disorder that has material basis in heterozygous mutation in the RAC1 gene on chromosome 7p22.
Identifier: DOID:0080235
Synonyms: autosomal dominant mental retardation 48; INTELLECTUAL DISABILITY, AUTOSOMAL DOMINANT 48; MRD48; RAC1-RELATED CONDITION
Parent terms: is a autosomal dominant intellectual developmental disorder
